Gene set: nfkbia
Species: Homo sapiens
Database: Harmonizome dataset GeneRIF Biological Term Annotations
Description: nuclear factor of kappa light polypeptide gene enhancer in B-cells inhibitor, alpha. This gene encodes a member of the NF-kappa-B inhibitor family, which contain multiple ankrin repeat domains. The encoded protein interacts with REL dimers to inhibit NF-kappa-B/REL complexes which are involved in inflammatory responses. The encoded protein moves between the cytoplasm and the nucleus via a nuclear localization signal and CRM1-mediated nuclear export. Mutations in this gene have been found in ectodermal dysplasia anhidrotic with T-cell immunodeficiency autosomal dominant disease. [provided by RefSeq, Aug 2011] (NCBI Entrez Gene Database, 4792)
Set type: biological term
Association: gene-biological term associations from literature-supported statements describing functions of genes
Measurement: association by literature curation

Genes (5):
EGFR, NFKB1, NFKBIA, NFKBIB, TNF
